Transcription factor: ZNF534 (zinc finger protein 534)
Species: Homo sapiens
Database: ChEA3 tissue library, lymphatic
Content: genes co-expressed with the factor in samples of this tissue

Co-expressed genes (300):
HTATSF1P2, HIRIP3, CCDC74B, IRF5, NEK2P4, AC254944.1, RPL31P2, RP11-154D3.1, NPBWR1, SPTLC1P4, NMI, EDC3, RBPJP7, CAPN9, B4GALNT1, ZWINT, VCF1, DEK, ACTR3, WDR64, APOBEC3C, CTD-2228K2.1, PRELID1P1, CNBP, RP11-716A19.3,
PIM1, MRE11P1, ZSCAN9, LINGO4, ALDOC, ASB2, HNRNPF, PCMT1, HROB, NRM, GOLGA8G, GYG1, TRIP4, ACTL6A, CCDC74A, ID2, MYO18B, LZTS1, CPAP, RORC, COMMD8, CHD5, SLFN13, DCAF11, TCF19,
HPS3, SAXO6, RAB8A, CDCA5, RP11-109L13.1, TEX30, HTATSF1, MCM2, ISOC1, USP1, AC243687.1, DSCC1, RRM2, LA16C-3G11.7, ANP32E, RGS6, ACTBP7, EPS15L1, CTC-308K20.3, ACAT2, TMEM106C, MYO1G, IRF9, PRIM1, CAB39P1,
TNFRSF18, POC1A, RFC2, MYL12A, UBE2D3, NCAM1, ISY1, PKMP5, ATXN10, IL32, SLC25A5P1, RP11-149F8.3, ACTB, C11orf58, AC087499.5, POLE3, RP11-38C17.1, SLC5A7, RPA2, DUSP12, EXOSC3P1, RBM22, DDX50P2, ARPC2, ATP10A,
ANXA6, TMEM151B, XRCC6, RFC5, RAE1, RP11-12M9.4, TMA16P1, INTS4P2, STK24P1, HNRNPK, MCM5, PGK1, TPI1, CETN4P, MSN, IGSF22, ANKRD20A10P, CAP1, NBN, HMGB2, PARP2, UNG, RAD51, PMS2P5, SMPD4,
CCNDBP1, YEATS4, RAC2, CENPU, GAPDHP19, LACC1, CKAP2L, IRF2, NCR2, POTEG, ARHGEF33, PRPF6, KCNQ5, ASF1B, TSG101, TRAIP, ACAA2, PSMA1, GINS2, SLC35A4, FSD1, TCEA1, RAP1B, TSEN15, STAT1,
POTEH, GNPDA2, DDIAS, NCF4, HSH2D, PROS2P, VDAC3, KIR2DL4, B2M, CTNNBL1, RP11-478B9.3, AZI2, RP11-500M8.7, MYH15, RHEBL1, EPSTI1, LPXN, RP11-234B24.6, CELF2, SF3B4, CTAGE1, PTMAP8, UBE2L6, PKDREJ, IL2RB,
TYMS, ASH2L, RP11-667F9.1, PJA1, SSTR4, OR10H2, SIGLEC7, NMUR1, TMIGD2, OR4A15, OSTF1, KATNA1, EEF1B2P4, ACTR6, CASP3, LRTM3, RPA1, LILRP2, UBE2F-SCLY, GOLGA6B, MAPRE1, GTSE1, VEZF1P1, EIF1P2, PSMB8,
ENO1, OR5L1, CD58, PCGF7P, EIF2B1, GBP5, MB21D2, DCAF7, FEN1, FANCI, SFR1, CTAGE11P, LSP1, HERC2P10, UBE2V2, TMEM230, SELPLG, GDAP1, CEP15, PPIH, HSPE1-MOB4, MC5R, DRG1, RP11-307P22.1, DNAJC8,
PIGS, FSHR, PSME2, PSMA6, ELOVL6, LCP1, OR51D1, TIMELESS, CKLF-CMTM1, AMY2A, CT476828.11, CT476828.22, MCM3, EEF1B2P1, FANCG, OPN5, AC009120.8, SPCS2P4, GAPDHP64, PSME2P2, FBXO5, RP11-344P13.3, TPMT, NUDT5, SEPTIN7,
CENPS-CORT, ARPC3, MAD2L2, HNRNPR, AL590762.6, RP4-641G12.4, ATP13A5, CD82, CTD-2313D3.1, YWHAQ, CCDC28A, CDY1, RP1-97D16.1, POLD3, RP11-615J4.4, DRC5, OR2M3, DPF2, TINF2, MFF, GU182353.1, RP11-756P10.3, POTEKP, CFL1, GGTLC2,
MAPKAPK3, RWDD4, BDH2P1, REEP5, PSMC5, PSMC3, IMMTP1, BPIFB3, HMGB1P31, TOR1A, TTF2, STAP1, CWC27, KIF5A, PRR21, KIR3DP1, DRD2, TRDV3, MYD88, PSAT1P1, TTC31, ACADM, BLVRA, DSPP, IMMT
